# Hypochondroplasia (disorder)

Organism: Homo sapiens
Source: DisGeNET, all sources
Class: Congenital Abnormality

Score 0.3 or more (1):
FGFR3

Score below 0.1, mostly text-mined (15):
- GH1 (growth hormone 1)
- IGF1 (insulin like growth factor 1)
- SHOX (SHOX homeobox)
- ALPL (alkaline phosphatase, biomineralization associated)
- BGLAP (bone gamma-carboxyglutamate protein)
- FGF3 (fibroblast growth factor 3)
- FGFR1 (fibroblast growth factor receptor 1)
- FGFR2 (fibroblast growth factor receptor 2)
- GALNT2 (polypeptide N-acetylgalactosaminyltransferase 2)
- LDLR (low density lipoprotein receptor)
- NPPC (natriuretic peptide C)
- ZPR1 (ZPR1 zinc finger)
- BUD13 (BUD13 spliceosome associated protein)
- DOCK7 (dedicator of cytokinesis 7)
- PCSK9 (proprotein convertase subtilisin/kexin type 9)

UMLS: C0410529
